Organism: Homo sapiens
Source: miEAA, miRPathDB GO Biological process mature

microRNAs (2):
hsa-miR-573, hsa-miR-200a-3p

microRNA set: lateral mesoderm development
